elephantiasis
Homo sapiens, Harmonizome dataset GWASdb SNP-Disease Associations

Link: http://jjwanglab.org/gwasdb/gwasdb2/gwasdb2/go_trait/DOID:4976
Set type: disease
Association: gene-disease associations by manual GWAS curation
Measurement: genetic association by data aggregation from genome-wide association and other genetic association studies

Genes (11):
- SLC39A11 (solute carrier family 39 member 11)
- CSMD1 (CUB and Sushi multiple domains 1)
- HLA-DQB1 (major histocompatibility complex, class II, DQ beta 1)
- ITFG1 (integrin alpha FG-GAP repeat containing 1)
- DLG2 (discs large MAGUK scaffold protein 2)
- ITPR2 (inositol 1,4,5-trisphosphate receptor type 2)
- HNF1B (HNF1 homeobox B)
- NEB (nebulin)
- FILIP1L (filamin A interacting protein 1 like)
- EDIL3 (EGF like and discoidin domains 3)
- SEMA3E (semaphorin 3E)
